Disease: nephrotic syndrome type 16
Species: Rattus norvegicus
Database: Alliance of Genome Resources disease annotations
Description: A familial nephrotic syndrome that has material basis in homozygous or compound heterozygous mutation in the KANK2 gene on chromosome 19p13.
Identifier: DOID:0080272
Synonyms: nephrotic syndrome 16; NPHS16
Parent terms: is a autosomal recessive disease; is a familial nephrotic syndrome
Evidence codes: IEA electronic annotation

Associated genes (1):
- Kank2 (KN motif and ankyrin repeat domains 2): implicated via orthology, IEA based on KANK2 (Hsa)
